Organism: Candida albicans SC5314
Source: Gene Ontology annotations
Aspect: biological process
Evidence codes: IEA electronic annotation

Genes annotated directly (1):
- AMO1 (Amo1p): acts upstream of or within, IEA

Further genes annotated to more specific terms (1):
CAALFM_CR04870CA

GO term: amine catabolic process
The chemical reactions and pathways resulting in the breakdown of any organic compound that is weakly basic in character and contains an amino or a substituted amino group. Amines are called primary, secondary, or tertiary according to whether one, two, or three carbon atoms are attached to the nitrogen atom.
Identifier: GO:0009310
Synonyms: amine breakdown; amine catabolism; amine degradation
Parent terms: is a catabolic process; is a amine metabolic process
Child terms with annotated genes: biogenic amine catabolic process (1)
